RO3304805-001
Homo sapiens, Probes & Drugs

Targets (5):
- MAPK10 (mitogen-activated protein kinase 10): inhibitor; biochemical pActivity 5.98
- MAPK14 (mitogen-activated protein kinase 14): inhibitor; biochemical pActivity 7.23
- MAPK9 (mitogen-activated protein kinase 9): inhibitor; biochemical pActivity 6.32
- MAPKAPK2 (MAPK activated protein kinase 2): inhibitor; biochemical pActivity 7.13
- NQO1 (NAD(P)H quinone dehydrogenase 1): inhibitor; biochemical pActivity 5.83
